Organism: Homo sapiens
Source: GTRD 20.06 (part 4 of 16)
Method: at least one ChIP-seq meta-cluster of the factor in the promoter, -1000 to +100 bp from the transcription start site

Bound genes, continued:
NAGK, ENSG00000223544, FBXL2, LACTB2, RN7SL634P, ENSG00000253125, MGAT4A, TPST2, ENSG00000279014, DAOA, ENSG00000236440, AC009133.2, KC6, ENSG00000242255, SNORA78, RRP9, LOC100421142, ENSG00000228770, RNF14P2, ENSG00000223505, IDH3G, LIPT2, ENSG00000269546, AC005757.1, ITGA9-AS1,
SLA2, AP1S2, CEBPD, ENSG00000271428, AC010336.1, TTC16, ENSG00000262140, ENSG00000248408, ENSG00000258864, ANKRD62, LY6L, ZNF713, ENSG00000231579, MMP24OS, NLE1, ERAP1, ENSG00000261002, ENSG00000239911, PLPPR5, NAT1, STK10, ITGA11, COPS8, RPS2P15, ENSG00000279677,
AC020905.1, ATP2C2, NOS1, ECRG4, RNU6-798P, ENSG00000232742, ENSG00000251363, RERGL, RNU6-1188P, PIK3R3, SUMO1, LOC124900425, ENSG00000255365, TAS2R15P, AGL, ENSG00000276074, AC012676.4, ENSG00000279243, LINC00517, AL121895.2, DLG3-AS1, ENSG00000227702, MIR3663HG, RN7SL22P, TMEM181,
FGF6, ENSG00000254557, USP1, RN7SKP114, LOC112267977, AC009487.1, AC004223.4, SETP11, RN7SL445P, ENSG00000204121, FP565171.1, ZNF410, TOMM40L, PRIMPOL, TNXB, ACTG1P23, AC068418.2, ENSG00000267097, SPINK14, STT3A, ARHGEF19, ENSG00000259664, RPL36, MIR375, ENSG00000213032,
C5orf47, DSCR10, RN7SKP50, BNIP3P42, ELOBP1, C8orf44, DDX3P2, IRGM, RNU6-1294P, ENSG00000257164, PCDHAC1, SCAF1, NKX6-3, HSF5, CACNA1B-AS2, LOC124900397, HDAC1, RNU6-61P, RDH13, NUDT16L1, H1-9P, RNA5SP394, DUSP2, FGF5, ENSG00000251250,
ENSG00000233838, TSLIG2, DUSP23, TC2N, ZBTB2, CMC4, RN7SKP204, AL357552.2, ENSG00000185834, VPS37B, ENSG00000280202, ENSG00000230039, LRRC3-DT, CTSZ, RNU6-176P, MOXD2P, ENSG00000261614, ATP6V1G2, RASA4B, HYPK, ENSG00000225549, ENSG00000171483, ENSG00000250027, CFAP96, AC084398.2,
AIDA, DUSP5, AC092925.1, TM9SF3, SQLE, ANKRD49, KLHL11, COX7A2, MIR5708, ENSG00000269786, ADIG, LINC00506, RNU1-55P, STXBP5L, HPDL, GPR19, LOC100421400, ENSG00000250979, ENSG00000267744, RNU4-29P, SNORA18, CD80, AC026787.1, ZCCHC13, ENSG00000281781,
STX3, NRM, ENSG00000248711, NUPR1, PLEKHG1, ENSG00000230183, THSD7B, APOA4, ENSG00000246898, AC009630.2, AP000793.1, FAF2, ZNF773, ENSG00000267153, GSDMC, ENSG00000273472, ENSG00000271338, CMYA5, AC113189.1, MFSD12, ENSG00000232603, MYCBP2-AS1, SULF1, LRRC70, RNU6-673P,
LOC124906339, C7orf57, TMEM38A, APBB3, ENSG00000214533, COL8A1, HNRNPU, AC090987.1, AC010834.3, EFCAB14, OR10R1P, AL596202.1, COX6B1P7, AC130651.1, LOC101928994, ENSG00000270682, AC026367.3, C19orf81, ENSG00000236168, SLC22A5, AC011374.2, ZNRF4, ENSG00000228366, AL138966.2, EIF1AX,
ZNF32, RNU6-219P, RBM6, ENSG00000243679, H2AC25, CASR, ARMC8P1, ENSG00000253126, ENSG00000235371, IGLVV-58, CARD8, PGAP4, BANP, DENRP4, PRDX3, ENSG00000253346, CTDSP1, ZBTB45, CLECL1P, ZNF345, CC2D2A, DLK2, DHX40, BMP7, TAF4B,
RNU4-14P, AC002398.2, AC084024.3, MIR4802, PTGER3, ENSG00000273541, YWHAB, ENSG00000272002, LOC100421116, ENSG00000257433, ALKAL2, ENSG00000257497, GAD3P, PRPF39, MED26, ENSG00000188185, AC026780.1, AC004156.1, SLC26A1, ENSG00000278822, ENSG00000255606, CST11, CLIP3, ENSG00000267689, ENSG00000255883,
MIR4512, SIRPB2, CPM, RPL24P2, ARID3B, ENSG00000212978, OR51M1, ENSG00000243347, KRT8P47, IFNA11P, ENSG00000231113, TMEM200B, MC5R, DNAAF4-CCPG1, AC108136.1, LOC124904880, ENSG00000278912, ITGB6, AC010163.1, EMSY, RNU6-1120P, MIR6076, AP003086.2, ACOT9, CGB7,
ENSG00000243023, TACC3, LINC02800, RN7SL847P, ENSG00000279559, AC025442.1, ZNF302, TILRLS, TIPARP, VAMP1, ENSG00000233664, AC073325.1, SEC24A, RNU6-681P, ENSG00000260892, RNU2-27P, ENSG00000176183, MED28-DT, AC008543.3, TBC1D10C, CBX8, ENSG00000258590, MIR8082, PRRG3, ENSG00000258376,
AC000067.1, MIR6769B, MIR4472-2, LINC01628, CYP4V2, GRM1, ENSG00000255085, HSPB8, IFT27, AC008438.2, STC2, TFB1M, SNHG17, ENSG00000213904, RNU6-1220P, MATCAP1, LINC03082, LINC01762, C19orf47, ENSG00000243583, ASAH2B, ENSG00000254363, RPS2P35, ENSG00000215720, RNY1P15,
ENSG00000277327, LOC100420966, MDP1, RSU1P3, ENSG00000254183, CPT2, AL359697.1, ENSG00000231588, NEBL, LSM7, PTRHD1, AC118658.1, ZNF587, AC013652.2, RPL17P34, ADSS2, ITGA2B, PRELID3BP5, PSME2P4, CDH4-AS1, DDX43P2, LTB, ENSG00000254187, SLC9A3P3, Z82243.1,
ENSG00000228620, AFAP1L2, RNU6-1073P, STX6, INF2, MIR3196, AC011445.2, TRAF3, ENSG00000283208, MIR31, COPRS, AC026191.1, AL110115.1, ENSG00000267742, CD79A, H1-3, RPL17P27, TUFM, AL359258.2, RIOK1, RASGRP1, MTDHP4, NOC4L, CSAD, OLFML1,
ENSG00000257808, LOC112268032, ZNF160, PSG4, SNORD72, ENSG00000224366, AC003087.1, FOXP1, DCLRE1B, SYT4, TNFSF10, ENSG00000250762, EZH2, KLF12, AC103794.1, RN7SL828P, FSTL5-AS1, ENSG00000279886, RNU7-102P, CDC37L1-DT, PSMA8, G3BP2, MVB12B, KIF17, ENSG00000233299,
CLNS1A, CCDC85C, ENSG00000227236, AP000439.3, LRP11-AS1, ENSG00000226507, EME2, TGFB2, ENSG00000261348, LINC01676, LOC124900236, DNAJA1P1, HSPA2-AS1, PSMD12, ENSG00000253865, TBL1Y, ENSG00000224769, TCIM, COLEC10, MECP2, RNU6-724P, PHF14, AC023403.1, TIMM10B, SRSF7,
PCSK5, SPMIP1, RBM44, CIAO2A, ENSG00000262471, IFITM9P, AC024560.1, ENSG00000213189, RN7SL126P, TCEAL3, ENSG00000228340, IGHD, ENSG00000272888, AC060766.6, ENSG00000254892, TACR1-AS1, ADAMTS5, ENSG00000228393, RAB11FIP3, NAV2-AS4, MTCO2P20, AC090983.1, GFRA4, TPCN1, PARP16,
GOLGB1, TERC, LOC101928392, LOC441239, LMO2, MIR5195, AC010967.2, SHH, HCG11, IDH3A, RNU6-1232P, LINC02961, AIFM1P1, MAL, CIITA, PWWP2B, DNAJC14, CTXND1, ENSG00000240063, MCAT, KRTAP17-1, PEBP4-AS1, FAM174A, GALC, RN7SKP119,
ENSG00000268643, AANAT, RNU6ATAC18P, CETN2, ZNF148, RNU1-130P, ENSG00000273537, EXOC1L, LINC01471, SOX8, ENSG00000237987, AL161891.1, KCNJ2-AS1, RHOT1P1, SLC25A35, EVX1-AS, MIR3189, FERMT3, RNU6-856P, CAGE1, BTF3L4, LOC391713, BFSP2-AS1, ENSG00000279554, RPS25,
LOC100507250, WDR88, ENSG00000238165, AL132875.2, ENSG00000280684, REC114, ENSG00000272981, UHRF2, PRMT6, RN7SL308P, MFSD8, ENSG00000259157, SMASR, ENSG00000259774, LAD1, RPS4XP13, MACROD2-IT1, NIN, KMT2C, RNU7-156P, SH3GL1P1, C8orf88, MTX3, AL035461.2, RNU6-1272P,
ENSG00000279713, PRELID1P1, AC121338.2, LNCARSR, ENSG00000213148, AP000233.1, LINC00838, APOA5, ENSG00000269533, NFATC4, PBX4, MIA, AC239799.1, RN7SKP112, AL132642.1, ASPA, MMP27, ENSG00000241985, ENSG00000272459, IFI44, MRFAP1L1, FCGRT, RNA5SP470, ENSG00000253840, UGT2B10,
ZNF43, SERP2, PAEPP1, AC018648.1, AL137802.2, ENSG00000237118, ENSG00000227938, GMFG, LAS1L, RHCE, ENSG00000262402, FRMPD4, RIDAP1, CSPP1, RNU6-810P, ENSG00000214003, AK6, RNU6-886P, FAM87A, LOC105371757, ENSG00000271536, ENSG00000279507, RBM8A, ENSG00000273433, ENSG00000276398,
IQCJ-SCHIP1, EGLN3, TOP3B, ENSG00000258620, NAA35, KRAS, GUCY2D, RN7SL75P, PMPCB, SMO, SPMIP5, ENSG00000258591, CNGA4, ENSG00000233464, SUMO2P16, SLC35D1, ENSG00000267318, LINC00670, LOC102606466, HMGN1P6, KIR2DP1, GRN, RHAG, ENSG00000280537, MAP4K4,
RPS3AP26, ARHGAP22, ENSG00000223669, C3orf70, ALPL, LRIG2-DT, ENSG00000255864, MRS2, TRBJ2-3, CTSL3P, TRBC1, AL353651.1, AC010336.2, TTC12, ERCC4, NSUN7, KCNC2, ENSG00000280064, FOXC1, RN7SL663P, RNU5D-2P, AC126763.1, TASP1, NEURL1B, CACNA1S,
STK26, RNA5SP462, TFCP2, CIR1P3, SMYD5, AC008686.1, ENSG00000224311, ENSG00000250011, RN7SL678P, LINC01635, MIR449C, ENOX2, LOC124900426, ATP1A1-AS1, ENSG00000274617, MTND4P25, LINC02730, MFN1, AP000302.1, NPHP4, AC005342.1, ENSG00000233609, ENSG00000236437, LCE3E, RSPO3,
ENSG00000280016, FBXL14, MIR181C, ZC2HC1C, ENSG00000274150, LOC124906377, ENSG00000205794, AL157938.2, MIR3657, AP001011.1, WASH2P, RHOJ, PACSIN3, AL390718.1, ENSG00000237026, AP001266.1, ATL1, LINC01467, DCUN1D2, SLC25A44, VGLL3, ENSG00000260910, ENSG00000271616, AC119403.1, MON2-AS1,
DSC2, HOXB9, LOC105378933, ENSG00000233684, LINC02387, FO393415.3, CLIP1, BX640515.1, SPIC, LOC107984195, PPP1R11, CST9L, ENSG00000229367, RNU6-1042P, ENSG00000232809, ZNF689, SF3B4, CCDC149, ID1, CYP27A1, MTDHP3, AC011389.2, MORN1, AL138916.2, GMPR,
GAL3ST1, RNU6-881P, NUAK1, RN7SKP233, MIR138-2, AC243585.2, MRPS27, ENSG00000213926, SRRM5, MRPL24, ENSG00000267032, MIR4787, ACSBG2, ANXA6, ENSG00000270299, MAGEB16, AC006487.2, LSM1, USO1, ENSG00000239253, AC002094.4, PFKFB4, ENSG00000235655, PROK2, ENSG00000214106,
NTHL1, RN7SL504P, SNORD116-12, LOC107986237, NPTXR, TBC1D26, LARGE-AS1, ENSG00000257341, AC091133.1, CYMP, RNU6-242P, PLXDC2, ENSG00000236928, MRPL35P2, RNU6-1214P, AC011995.1, LINC02506, ANKRD9, FDXR, ENSG00000239899, NR1H2, CATSPER2, CROT, AL031587.4, RNU4-11P,
METAP1D, CAPN13, CMTR1, ADGRE5, RNA5SP456, SYNPR-AS1, AC136475.3, SLC6A5, ZBTB26, RNF43, LOC100288484, ENSG00000256904, MED9, NSL1, ZBTB47, GJC1, DDIT4, EXOC3L2, SMIM11P2, ENSG00000266648, AL357518.1, TRGV1, ENSG00000223815, ENSG00000231294, ZNF397,
ZNF593, TAMM41, ENSG00000243295, AC027243.1, BOC, ENSG00000258778, PCGF2, MGLL, LINC01087, RN7SL735P, TRPM5, RGS7, CHI3L1, EPCIP-AS1, AC022392.1, AL390254.1, ENSG00000259066, DUOXA2, CC2D1A, ENSG00000280188, FGD3, MIR6735, GUCY1A1, SDR42E1P5, ENSG00000260159,
ENSG00000238094, LOC101929270, LOC124904613, ENSG00000259608, NUDCD3, FRMPD1, RN7SL592P, GNG8, KRT18, AC051619.7, JARID2, APOL6, ENSG00000231550, PRDM7, ENSG00000248423, AC245519.1, OR6K1P, PHF20L1, H2BC12, DLGAP4, MTMR11, SNORD3J, NUBPL, U47924.1, ADGRG3,
LMAN1L, NEK9, ENSG00000259900, LOC100129847, MCM5, RN7SL815P, FAXDC2, ENSG00000265298, TRAF5, ENSG00000279329, ADRA1D, ENSG00000253133, AL008718.2, AC006449.2, BLID, PCDHGA9, GABRA4, TEKTIP1, ENSG00000250076, CZIB-DT, A1BG, IVL, LOC124903026, LINC02735, LIMK1,
HRG, HERPUD2, AC114401.1, SLC43A3, MIA3, LINC01270, RPL10P11, MET, AP001062.2, AKAP5, LOC101928708, NUDT1, VASN, ENSG00000203706, CEP15, AC022201.2, ENSG00000230137, MED30, AC079834.2, CFAP157, NDUFA1, RN7SL35P, MTCO3P5, IRF7, FMO2,
SPRING1, ENSG00000267220, AC231533.1, MTND4P18, ENSG00000256248, ENSG00000269590, MOK, CFAP141, MIR6811, FEM1AP2, ARIH1, ZNF767P, CHKA, PCDHB11, LOC124900262, ENSG00000280248, MIR1286, U47924.3, ENSG00000214578, ENSG00000229931, ENSG00000258539, ARHGEF6, LOC100506444, ENSG00000269032, LINC02449,
ENSG00000238041, ENSG00000251288, ENSG00000272645, ENSG00000279991, ARID2, ENSG00000227379, TMEM128, HSD17B2, OR51A8P, DPH2, CES1, FOXJ3, AC023510.2, MTND4LP21, ENSG00000262681, ENSG00000236447, RND1, ACSS3, PRECSIT, BIRC5, CIMIP2C, CIROP, PRO1804, ENSG00000259500, CFAP298,
SYNJ2, PPBPP1, ENSG00000249472, FBXL8, ENSG00000224510, TMLHE, CLSTN1, MIR519C, ENTPD8, ACAA2, NCAPH2, KIF24, SLC16A14P1, AOC1, RN7SL178P, AC091965.1, ZNF793-AS1, WNK3, ENSG00000236944, PCDHGC4, RAI1-AS1, PLSCR2, ENSG00000259180, HASPIN, TSSC4,
ENSG00000228065, AC064871.2, THG1L, CWC27, TTR, STATH, RORA-AS1, ENSG00000225407, MIR3160-1, ARSK, RNU7-104P, ENSG00000262141, C4BPB, AC117500.3, ENSG00000256181, AC074029.3, TCFL5, RN7SL37P, ENSG00000241622, FLYWCH1, RRAGA, SPEF1, ENSG00000227660, SNORA63D, SLITRK4,
ADAM22, SH3GLB2, ENSG00000233367, RNU1-46P, HNRNPA3P11, ZNF77, SAMD10, DESI1, ENSG00000235354, ENSG00000281760, CHRM1, SH3BGRL3, TMEM121B, WWTR1, ENSG00000230258, IGLV7-46, LOC102724087, GRM7-AS3, DIPK1A, PLPPR2, ADIPOQ, AC003982.1, LOC107985453, ENSG00000235319, MRPL45,
BTBD10, ADARB1, KRTAP10-10, CD109-AS1, APC2, MRPL49P2, CARD9, LNP1, ENSG00000263535, ENSG00000270759, POLDIP2, CDK19, NFATC3, PAPOLA, CEACAM22P, ENSG00000250359, HLA-DOB, CDH26, ENSG00000186676, OR2AJ1, ENSG00000257666, AL355581.1, KAT14, FAM219A, AC107884.2,
PINX1, ENSG00000280242, AC104758.4, KCNJ14, RNU7-80P, ENSG00000268279, ENSG00000266289, CARF, MIR924HG, KANSL3, MIR521-2, AC002480.2, CTTN, KIF21A, CAMKMT, NEIL2, CDKAL1, CLCA2, AL138831.1, ENSG00000275827, RNU6-1107P, AC010271.2, ENSG00000259950, AC109439.2, PLA1A,
PIGX, MYLK2, RAB26, EPPIN, CUL1, IGF2BP2, ENSG00000252045, FOLR2, AC113608.2, RPS2P13, CD82, RLBP1, KRT18P60, ATPAF1, NTM, FKBP3, MAP3K19, ENSG00000255776, AL357793.2, DPP3, TMCC2, RNU6-390P, MKNK1, LOC105373953, SPRED2,
MIR4277, USP24, ENSG00000240132, ARL8BP1, VAX1, RNU6-877P, SNORD118, MIR4325, GRK1, CCDC112, ENSG00000267799, ENSG00000254890, CDK5R2, RNU6-997P, SNORA7A, TMTC4, ZMAT2, HSD17B4, ENSG00000259931, ZNF648, CDCA7P2, MYBL2, AC098614.1, ACAN, CREBZF,
RN7SL140P, AC113139.1, MIR34B, CHRM1-AS1, ENSG00000260650, ATG2A, AL353593.1, RN7SL233P, ENSG00000273885, SLC39A11, ETFA, LINC02971, CASP8AP2, ENSG00000283321, ENSG00000249020, TRAJ9, ENSG00000223741, ENSG00000257989, PDAP1, SLC25A25, LCTL, QARS1, LINC01654, OR10V1, WDR5,
C8B, MIR4478, CAPG, RPS2P37, UNC5B, ENSG00000213239, ENSG00000225234, ENSG00000259522, ZNF69, ENSG00000228459, LOC124900202, ENSG00000259753, CHP1, AC104564.3, DISP2, RNU6-1126P, KRT8P11, ADGB-DT, ENSG00000215034, ENSG00000239256, RNVU1-21, SLC47A1, PKP2, LOC124906144, SNORA50C,
AC233728.1, MIR4254, CHMP5, SF3B4P1, AP002812.3, ZFP2, TMEM174, TRAM1L1, PRRT1B, ZNF782, CHTF8, AC243829.1, ENSG00000250362, OR5AL1, ENSG00000254509, SLC6A7, ENSG00000232728, HMOX2, ENSG00000238224, EPB41L4A-AS3, CBX5, PSTPIP2, ENSG00000279415, ZBTB32, AC115622.1,
ENPP1, TRIM4, RPS6P23, NSA2, PPM1D, PELI1, PRKCG, TXNDC16, MEI1, NIBAN2, C2CD4A, MYO7B, LOC100133029, ENSG00000266953, RPL34-DT, ENSG00000279262, ENSG00000201583, ENSG00000249311, MIR3665, NUDT2, RNU6-24P, ENSG00000268133, SLC35B1, NKX3-1, ENSG00000214992,
LNCPOIR, ENSG00000206090, AC007193.1, CERK, FBXO33, LRRC38, EPB41L4B, JAG1, PRR36, AC005479.2, MED4-AS1, C2orf76, ENSG00000223768, ENSG00000239763, AC004895.1, ENSG00000232874, POGLUT2, OXER1, ENSG00000256737, BX322234.2, PCDH9, RNF182, ZNF432, S100P, AC118344.1,
ZMIZ1-AS1, MRPS24, AC119800.1, ENSG00000279488, ITGA6, ANKRD29, SDHA, RPS4XP12, CMTM8, CAMLG, AL354892.2, BAG1, ENSG00000270614, SPTY2D1, CRLF1, KCND3, FAM47E, PTGR2, CAPN11, PRSS3P1, ENSG00000280351, LKAAEAR1, IQCB1, GFPT2, LOC105375851,
SRP19, MIR4524A, PRKCH, ENSG00000259201, CENPBD1P, AC100810.3, PPIAP84, RAB4B, ENSG00000228360, ENSG00000278292, OR2A12, DCUN1D4, ENSG00000253874, C10orf71, AC005899.6, LINC00602, AC244100.4, LOC105370921, AL121829.2, SOX12, DPPA3P3, PANK4, RNF115, AC008543.4, LOC105369728,
ZNF215, AC016027.1, MIR1265, AC010280.3, HLA-DOA, HGF, FTLP9, ENSG00000253875, CCDC93, AL158206.1, AC124254.2, AC005034.3, AC103726.1, ENSG00000273870, S100A14, EPHA1-AS1, ENSG00000271543, ENSG00000256615, PTPN22, XYLT1, NALF2, ENSG00000255326, NEURL4, MIR139, NRDE2,
ERCC6L2, AC055764.2, LHX2-AS1, MIR4290, MIR602, RCOR2, RN7SL273P, RPL12P46, LRRC28, DCAF5, BDNF, SNORD15B, FAM47C, BPIFB3, LOC124900184, LHX4, PMS2, MARCHF8, MIR7160, ZFAT-AS1, CSTBP1, SOX6, ENSG00000249955, AL360091.2, PHF11,
GORAB, LDC1P, AF111169.3, PRPF19P1, AL121612.1, ENSG00000269458, ENSG00000226183, AP000785.1, PRPH, LINC01280, SEMA4A, ADD2, LINC02509, FUT6, RN7SL174P, ZSWIM7, RNF175, RN7SL851P, ZDHHC24, AGA, AC016394.2, AC009054.1, ENSG00000224463, BRINP3-DT, ACTR3B,
ENSG00000249353, AC007823.1, ENSG00000226981, ASB4, ENSG00000265883, LMAN2L, LRRN2, PLEKHF2, COPS4, AC124290.2, LOC124900552, ENSG00000263846, ADCY3, OR6C65, NOD1, LOC124900430, EIF2AK4, GRK3-AS1, AC135803.1, IMMP1LP3, AP000254.2, ENSG00000261637, CXorf38, C20orf141, SRPRB,
RN7SL105P, TNS1, AC011700.1, MTDHP5, ENSG00000215790, LINC01785, NSUN4, NKAIN4, ENSG00000257800, ENSG00000232546, LINC02901, SLC34A1, SKIC2, TRBV5-3, PATE3, NSF, C1orf52, SNORD58B, AC018761.2, SNRNP25, CDS1, LOC124904802, UGT1A4, NFKBIL1, AC109309.1,
ENSG00000260472, PROKR1, RPL3P9, POGLUT1, ENSG00000283186, ENSG00000218350, RNU6-652P, LOC124903916, PKNOX2, RNU6-649P, EPM2AIP1, SLC35A5, SGCG, HNF4G, RABL2B, AC244453.2, SNORD52, ENSG00000234352, AC112503.1, DCPH1, LINC02673, SLC25A6P3, AC107241.1, CALML4, ANO1,
LHFPL5, EIF4EP4, ABRAXAS2, CCDC82, AC022884.1, DNAI1, MIR4672, MIR3913-1, ENSG00000220734, ENSG00000264488, LOC124900561, CRKL, ARHGEF11, HSD3B2, DEPDC1-AS1, LINC01924, LOC101928557, ITGB2-AS1, LOC101927692, SACK1G, RBM7, METTL8, ANG, ENSG00000245694, CTSE,
SNORA14B, AC108449.3, MIR3918, TNN, SMIM7, LOC100131785, ENSG00000253653, ENSG00000242507, RPL21P42, SEZ6, ENSG00000237121, SMARCAD1-DT, TMPOP2, BLOC1S1, ENSG00000255900, ORAI2, RNA5SP496, ENSG00000255452, LOC124900325, SNORA14A, PUS7L, ENSG00000255073, FES, AC111170.1, MIR4304,
ZBED8L, ACAA1, KRT18P52, SREK1, NRDC, ARAP3, RPL18, ENSG00000259088, ENSG00000226756, AP001439.1, NIFKP5, OR52B5P, AC090696.1, GJC2, ENSG00000229457, AC079766.1, SPATA41, ENSG00000242727, RN7SKP89, UBL3, JAKMIP2, PAPSS2, RNU6-582P, AC015802.5, LOC124900227,
RPF2, ENSG00000249494, ENSG00000251405, ENSG00000231468, RNU6-835P, PDE9A-AS1, AC091965.4, AC107982.2, IL32, NMT1, ENSG00000238008, RNVU1-27, ENSG00000230918, ENSG00000281370, ENSG00000262097, ENSG00000248161, ENSG00000272021, ENSG00000233707, APLNR, TBP, DOK6, GRM4, LINC01668, ENSG00000235647, WIPF1,
MIR5009, SAA4, AC116036.2, AL512625.2, AC020718.1, PHF13, THBS3, TMEM18, HIF1A-AS3, PLA2G4B, AC108462.1, ENSG00000233183, LRRC66, RPS2P24, ENSG00000224553, ENSG00000279791, CXADR, CLDN23, RPL36A, AL162274.2, SNHG33, PSKH2, LINC01347, RNU6-1014P, ENSG00000228695,
AC015917.2, RNU6-961P, MYL12B, MIR3907, HAUS7, ATRN, PPT1, CENPX, ENSG00000260104, LINC01730, PDGFRL, RPL12P36, MIS18A-AS1, IRF2-DT, NRTN, CMC2, ZFP82, RNU6-301P, UBQLN1-AS1, PSRC1, HHLA1, MOB1AP1, BRD1, LOC124901048, LOC105371401,
RPL26P13, LINC01726, RSF1, INHA, GABPB2, AC099524.1, ZC3H11D, GPHN, RPL23AP81, LGALSL, CRX, TENM3, EMC10, GJB3, BBOX1, CCDC88C, TBX15, MED27, BNIP1, RNU7-87P, EEF1A1P46, ENSG00000251182, LRRC58, FDXACB1, NMB,
ENSG00000251484, MIR4708, LINC01909, SEC61A2, SNX2P1, ZNF324, KLRK1, ALDH1L1-AS2, PTGES3, ING3, WAS, ENSG00000232487, FYRD1, ENSG00000227406, C12orf74, UMOD, KRTAP3-2, RPL13P6, AC026355.3, PYGO2, DPYD-AS1, SEPTIN4, ENSG00000265907, PIKFYVE, TROAP,
ENSG00000244286, RNU1-88P, H2AC11, ENSG00000228259, ASTE1, MIR4328, SRSF3, B4GALT2, MIR1-1, CYP7B1, RPL18AP10, STN1, FADS1, RPS10P1, F11, ENSG00000251079, CDKL5, LINC01864, MIR6860, COIL, FMO5, AC021755.3, TMTC3, IFRD2, ZNF600,
MICAL3, ENSG00000180189, ZC2HC1B, AC068057.1, HSFY1P1, ZNF841, AC104184.1, RN7SL610P, LOC107984948, ENSG00000234494, SPATA2, NSG2, RNU6-563P, TUBD1, MIR4753, HEATR6, LOC101928733, MIR4673, AKR1B1, HSPA7, AL080316.1, RBPMS2, SNORD65C, EHBP1-AS1, ENSG00000235189,
FLNA, SNRPFP4, PIRAT1, SNX19, AC011337.1, ENSG00000228737, ZNF19, ENSG00000231334, SNORA70H, AL031673.1, ENSG00000215263, LEAP2, RAPGEF4-AS1, FAM222B, SLC4A8-AS1, FOXD3, TMEM98, RPL23AP85, ENSG00000212555, ZNF331, LINC02753, LOC124904242, ENSG00000240673, RPS29, CEP295NL,
COBL, PHKG2, SDK1-AS1, FGF8, RAB44, ENSG00000213386, IL6, LOC124900183, Z97200.1, NAP1L2, HSPE1-MOB4, ENSG00000270891, ACCS, LINC00310, GARIN1B, ENSG00000222974, AC093117.1, ENSG00000249601, IGFL4, TCF3, LINC02219, AC017006.1, LINC02487, NUCKS1P1, TBC1D31,
RPL23AP8, LOC124900378, ZG16B, CILK1, GYS2, PCDHB3, ENSG00000241695, C7orf25, EDN3, TDRKH, ENSG00000251188, VCAN, KIF26B-AS1, LINC02542, ENSG00000224465, CYCSP55, PROX1, LGALS9, RXFP4, SCGB2B2, SULT1A1, MIR4312, PLEKHG3, IGFBPL1, SEPHS2,
AC068205.2, SPATA4, RRP7A, AC136424.2, TUBA1B, LINC02932, ATG9A, HNRNPA1P29, MS4A14, FBP2, CMARR, TNNI1, ENSG00000272772, GM2A, FOLH1B, ENSG00000255358, RWDD2A, ENSG00000271002, ENSG00000213985, ENSG00000228657, RNU6-1228P, RNU6-1225P, MIR578, NOTCH2, KIF20B,
LINC02475, FNDC5, ENSG00000268620, LOC389602, LINC01107, ENSG00000214200, LOC102724023, DMPK, TINAG, MIR1283-2, AC004706.1, HELB, LINC00559, AL392172.1, SERINC2, ENSG00000280134, RN7SKP64, LOC105373418, AC107021.2, RNU6-42P, ENSG00000258964, LINC01852, ENSG00000119660, UBE2V2, CYP2C18,
TEC, ENSG00000278477, KNG1, MARK1, ENSG00000154874, ENSG00000240163, ENSG00000244422, ENSG00000261215, TRMT61A, FER1L6-AS2, ENSG00000278773, PITPNM1, ENSG00000267269, DENND2C, KDM6A, RPL17P16, AC100830.3, ACSM6, LINC01506, ENSG00000279979, H3P32, CHST4, ENSG00000213172, NEO1, MRTFA-AS1,
LRRC40, ENSG00000261553, MGARP, MYL11, SPATA8, SNRPGP18, NPY, CFH, GRSF1, SAPCD2, MOS, ZNF749, SNORD110, TMEM17, RTL8A, AL450267.1, ENSG00000226465, LOC124905068, RNU6-690P, RRAS2, NOSIP, ENSG00000252204, AC098484.2, ENSG00000272894, STK4-DT,
AP003559.1, SLC38A8, OR5A1, SEZ6L2, TIGAR, AC022523.1, AKR1C8, PALS1, ENSG00000244619, PLD2, CBLL1, ENSG00000249485, ENSG00000233747, AC010319.3, NHEG1, CYP2E1, NLRP11, OVOS2P, LINC00562, PSME4, FECH, WWC2-AS2, IFT88, CBARP, RAB3IP,
MARCHF6-DT, ENSG00000226211, AP002815.1, ENSG00000235390, CNTNAP5, ENSG00000261369, NUP155, MIR4696, MYOT, POLR1E, ENSG00000271560, PTBP1, RNU6-970P, LINC02453, FGF23, Z82217.1, CSKMT, ROBO1, ENSG00000229715, CFL2, ENSG00000260572, METTL16, AP5M1, ENSG00000243802, FOSL1,
SYF2, REPIN1, AC008875.1, AL161747.2, KHDC4, ENSG00000227179, TAF1A-AS1, TP63, ENSG00000201882, ENSG00000227176, MAPK8IP3-AS1, GAS2L3, LOC124904154, SPPL3, CFAP119, DLC1, ENSG00000231445, TVP23C, MIR3128, STMP1, AC087620.1, FGFBP1, IGKC, MARCHF2, PSG10P,
RNU6-1276P, TTC36, SGPL1, MAPK12, RNU6-1151P, AL662844.3, LINC01241, LINC01829, AC027808.2, API5, ENSG00000262670, NF1P3, EFTUD2, AC103855.3, AL121759.1, ENSG00000279235, LINC02777, AC007491.1, KIF7, ENSG00000214318, EEF1A1P26, AL050404.1, SNORA62, TEX44, ENSG00000249216,
RN7SL525P, MIR6762, SKIDA1, AP001189.4, ENSG00000257668, DEPDC7, SMC1A, E2F8, TMBIM4, THBS3-AS1, MIR3922, RNF14, ENSG00000259910, OLA1P2, MIR1267, TDP2, DELEC1, ENSG00000277311, RN7SKP46, CCDC34, OCIAD1-AS1, AC118754.2, ENSG00000274293, TAF7L, TMEM167B,
PSORS1C1, AC080078.2, NEK2, MTDHP1, HEATR9, TRIM56, AC074254.1, ENSG00000278938, DNAAF19, NCF2, LPCAT1, AL121992.2, ZNF561, NELFCD, AC009292.2, CAMSAP1, MIR493, MIR3142HG, AKAP3, ENSG00000229658, CT69, AC009041.4, HMGB4, AF127936.1, ENSG00000240328,
EIF3L, KLRG1, KRABD1-AS1, ENSG00000234379, AC019193.2, ENSG00000254638, ENSG00000226644, ENSG00000250080, AL138999.1, TPX2, HS6ST2, ZC3H7A, AC093903.1, MIR27B, ENSG00000260584, LCN6, ENSG00000266202, ENSG00000229276, ENSG00000271219, AC010247.2, VOPP1, DPP7, RAC3, AL359397.1, ENSG00000227842,
CDCA7L, ENSG00000257839, AL033379.1, PNRC1, ENSG00000246250, FANCL, CCT8, MIR4717, ENSG00000228667, LOC102723971, CXCR2, PGC, RNU4-49P, ENSG00000215477, ENSG00000229539, TMT1A, MRPS36P3, GGNBP2, ENSG00000231328, PLK5, GARIN5B, TOMM20P2, SUCLG2-DT, UNC93B5, ENSG00000274167,
RPL7L1P21, LINC03046, TP53I3, ENSG00000267385, AL049874.3, CNR2, ITGB8-AS1, CCR10, AL023803.3, LINC02072, MARVELD3, LINC00858, TMC5-AS1, LOC105373346, TSEN2, ENSG00000260341, AL121790.2, AC009542.1, AC010326.3, SLC4A10, CIPC, RN7SL862P, NABP1, CD74, RXFP2,
RNU6-822P, ENSG00000267340, DNMT3B, PCDHA2, RNU6-790P, CROCC, PCGF1, SNAPC2, TXNDC5, ENSG00000229173, SLC60A2P1, LINC01336, TBX19, ZNF430, RASA3, RN7SL182P, ENSG00000280453, RHBDF1P1, ZSCAN5A, AC136489.1, ST8SIA6, CMTM6, ENSG00000282870, CLMN, ENSG00000257894,
RCN3, LINC00635, OR2Q1P, ENSG00000238285, LINC01082, AC114316.1, ENSG00000228943, ENSG00000237637, EFCAB3, COMMD10, AC007598.1, ENSG00000223396, CEP89, EIF2B1, CFAP99, ENSG00000257951, CEACAM6, PACRGL, DDX10, ENSG00000281359, ATP6V1B1-AS1, ENSG00000133808, ARMC6, TTC13, C1orf105,
PCED1CP, PPP1R15A, ENSG00000232474, RNY4P29, AL157400.1, ENSG00000272006, ENSG00000244490, SNHG8, KRTAP4-6, LINC01709, CNTRL, ENSG00000253258, PAQR8, PIK3R2, HTT-AS, RNU6-1170P, LAMTOR5-AS1, IGHV3-22, H2AC17, AOAH, RNU6-420P, SULT1A2, ENSG00000231031, ENSG00000236153, TNKS2,
MIR5689, AC012467.1, C17orf75, ATP6AP1-DT, KCNH4, SEMA6A-AS2, SERPING1, RN7SL713P, ENSG00000185641, MDM2, AL592182.1, PPP1CC, RPL21P88, DOCK7, IGHVII-30-1, VCAN-AS1, AC007731.3, MAPDA, MIR938, SF3A2, COL1A1, FKBP7, RNU4-86P, ENSG00000279604, ATP6V0D1-DT,
AL163973.3, ENSG00000280417, ENSG00000232532, PDCD2, ENSG00000276431, SUSD3, AL512656.1, CHKB-CPT1B, CLP1, AC079907.1, DDX1, ZNF84, ZCCHC2, ENSG00000255563, LOC124900555, GTSE1, AP005264.1, PRSS55, ZNF529, ADCYAP1, RPS3AP7, MIR4710, TRGV11, OR5M1, CCDC192,
OR10V3P, PCNX4-DT, RNU6-855P, RPL13P2, ENSG00000240197, TRUB2, ENSG00000262920, AC009269.4, AARS1, ENSG00000258627, EIF4G3, RNU6-535P, RPSAP46, MXRA7, CNNM3, ETHE1, ENSG00000235058, LOC124900824, IFNLR1, TBX21, RNU6-112P, TMEM126B, AC023302.1, LGI2, LINC02482,
ENSG00000253618, AC020978.5, OR10V2P, AP000873.4, CLEC2B, LINC02716, MED21, CCSER1, ZNF473, CLEC9A, AL022313.2, RNU6-462P, PFDN1, CPN2, SLC19A3, ENSG00000217495, ENSG00000111671, GLUD1, HCAR2, RNU6-751P, LNCATV, ENSG00000237126, LINC03064, GBE1, CHID1,
ENSG00000262400, SETD3, ENSG00000229101, TOR4A, NME2P2, ENSG00000258595, LOC124902479, ZBTB17, AC026462.4, ENSG00000223377, RNVU1-2A, MTA2, TTC24, EVA1CP1, DDOST, CCNG1P1, RPS15AP13, RNU6-174P, AL035425.2, UMPS, AC025887.1, RN7SL334P, NME4, AL138963.4, CCDC71L,
ENSG00000267775, AC145285.6, RPL21P14, ENSG00000182057, IL31RA, NFE2L1, ENSG00000271150, TMEM116, KAZALD1, AC103702.1, AL450263.1, ENSG00000259100, ENSG00000280392, MORF4L2, AC063979.2, LRP11, MIR3976HG, ZFYVE27, ENSG00000225969, ENSG00000251101, SERINC1, LARS1, RNU2-41P, ITGA5, ENSG00000249301,
CD2AP, FFAR3, AC009271.1, MIR3529, FAM225A, LINC01353, TRABD2B, LOC101927588, MIR4743, MIR1299, AC011978.2, ZNF669, AP005202.1, HCCS-DT, MIR3680-1, ITPRID2, MAPK11, AADAT, C6orf89, LINC02873, CHEK2P2, ENSG00000258691, AKAP7, CENPT, ENSG00000226352,
OR2R1P, Vault, AL358472.4, AC040904.1, ENSG00000267678, AP000282.1, TNFRSF13B, RAB14, LINC01953, ENSG00000237317, SRP68, PTPRZ1, CMC1P2, MIR670, B4GAT1-DT, C3orf80, A3GALT2, ENSG00000257114, LOC100132669, LINC02289, TTLL5, SDF2L1, ENSG00000226193, ENSG00000279835, ZNF787,
BEX4, ENSG00000280364, ENSG00000279777, ENSG00000279781, ENSG00000271596, ENSG00000259827, MIR3679, UBE2Q2P13, ZNF667-AS1, APTR, ENSG00000279466, ZNG1C, ENSG00000187536, BMS1P3, AC022893.2, SOX17, GTF2IP12, TRIM63, CARD6, SEC61G-DT, STIM2-AS1, AL008638.5, EVC2, KLK5, LOC100418888,
ITGAEP1, OTULIN, ENSG00000260702, PVALB, SLC35B2, GTPBP6, BRINP1, PAMR1, RN7SKP244, CDC50B, B4GALT3, ENSG00000225385, VAC14-AS1, ENSG00000279093, P4HA3-AS1, ENSG00000228683, RN7SL685P, SREBF1, ENSG00000217643, PNPT1, RPL22L1, ZNF366, ENSG00000240033, SLCO2B1, ENSG00000226400,
AC015813.1, BTBD9-AS1, MTND5P22, OR52P1, MAP9, STING1, ENSG00000280187, TMEM184A, GOLGA5, ENSG00000262959, RPS10P6, AC048382.6, ENSG00000280184, CLPSL2, ENSG00000269505, DAPK2, SLX4IP, AVL9, LOC105372990, ENSG00000230849, RNU1-96P, IGLJCOR18, PCAT4, MOSPD2, TGM1

Factor: FOXA2 (forkhead box A2)
